cfa-miR-8854
Canis lupus familiaris, miRDB v6.0

Method: targets predicted by MirTarget, scored from 50 to 100; a score above 80 is most likely real

Predicted targets, score 80 to 90 (30):
- SPHKAP (SPHK1 interactor, AKAP domain containing)
- PRR3 (proline rich 3)
- MPZL2 (myelin protein zero like 2)
- PTPRC (protein tyrosine phosphatase receptor type C)
- FNDC3A (fibronectin type III domain containing 3A)
- ITGA6 (integrin subunit alpha 6)
- FCHSD2 (FCH and double SH3 domains 2)
- MMD (monocyte to macrophage differentiation associated)
- ABCA5 (ATP binding cassette subfamily A member 5)
- USP2 (ubiquitin specific peptidase 2)
- IDH3B (isocitrate dehydrogenase (NAD(+)) 3 non-catalytic subunit beta)
- RNF38 (ring finger protein 38)
- MIER3 (MIER family member 3)
- KNSTRN (kinetochore localized astrin (SPAG5) binding protein)
- CBL (Cbl proto-oncogene)
- DEF8 (differentially expressed in FDCP 8 homolog)
- SEC22A (SEC22 homolog A, vesicle trafficking protein)
- BDNF (brain derived neurotrophic factor)
- COPS2 (COP9 signalosome subunit 2)
- RBM4B (RNA binding motif protein 4B)
- BLOC1S5 (biogenesis of lysosomal organelles complex 1 subunit 5)
- RAB10 (RAB10, member RAS oncogene family)
- NSL1 (NSL1 component of MIS12 kinetochore complex)
- FGF12 (fibroblast growth factor 12)
- METAP2 (methionyl aminopeptidase 2)
- LRBA (LPS responsive beige-like anchor protein)
- TMEM67 (transmembrane protein 67)
- RELN (reelin)
- HEXIM1 (HEXIM P-TEFb complex subunit 1)
- PPP4R2 (protein phosphatase 4 regulatory subunit 2)

Predicted targets, score 90 to 100 (15):
- H2AZ1 (H2A.Z variant histone 1)
- ARFGEF1 (ADP ribosylation factor guanine nucleotide exchange factor 1)
- PPP1R10 (protein phosphatase 1 regulatory subunit 10)
- PCMT1 (protein-L-isoaspartate (D-aspartate) O-methyltransferase)
- SPRTN (SprT-like N-terminal domain)
- PYURF (PIGY upstream open reading frame)
- KCTD8 (potassium channel tetramerization domain containing 8)
- LMNA (lamin A/C)
- XRN2 (5'-3' exoribonuclease 2)
- TP53INP1 (tumor protein p53 inducible nuclear protein 1)
- ARID4A (AT-rich interaction domain 4A)
- CYSLTR1 (cysteinyl leukotriene receptor 1)
- SELL (selectin L)
- RELL1 (RELT like 1)
- PIGY (phosphatidylinositol glycan anchor biosynthesis class Y)

Transcript models since retired from RefSeq, score 80 or more (73):
- XM_005628690
- XM_005634332
- XM_005634333
- XM_005622547
- XM_005626816
- XM_005629218
- XM_537573
- XM_005633265
- XM_014119128
- XM_005617404
- XM_005629215
- XM_005626927
- XM_005627095
- XM_014113930
- XM_014122412
- XM_014111820
- XM_005633266
- XM_003638950
- XM_014121001
- XM_005633264
- XM_014119544
- XM_005626928
- XM_014113700
- XM_014117861
- XM_005626811
- XM_014119366
- XM_014121409
- XM_014118433
- XM_005619675
- XM_014118119
- XM_849254
- XM_014119365
- XM_014113366
- XM_005620532
- XM_014111327
- XM_005634227
- XM_005633263
- XM_014114417
- XM_014106499
- XM_014119361
- XM_014119368
- XM_005630987
- XM_014120936
- XM_005626812
- XM_005620530
- XM_846461
- XM_014121410
- XM_014121000
- XM_005621145
- XM_014115054
- XM_014119984
- XM_005626815
- XM_003434567
- XM_005620529
- XM_014116442
- XM_005641897
- XM_014106504
- XM_003435590
- XM_014117620
- XM_005622353
- XM_005626810
- XM_014118118
- XM_005628692
- XM_005628691
- XM_005620531
- XM_005629216
- XM_014109314
- XM_005634334
- XM_005640991
- XM_005629217
- XM_003433561
- XM_014111326
- XM_014106503
